Gene set: PMC2912031__F4
Species: Homo sapiens
Database: Harmonizome dataset PFOCR Pathway Figure Associations 2023
Description: Reciprocal inhibition mechanism by TGFB and IFNG (Pathway Figure Optical Character Recognition, )
Study: PMC2912031
Link: https://pfocr.wikipathways.org/figures/PMC2912031__F4.html
Set type: pathway

Genes (13):
- IFNGR1 (interferon gamma receptor 1)
- IFNGR2 (interferon gamma receptor 2)
- JAK1 (Janus kinase 1)
- JAK2 (Janus kinase 2)
- PIAS1 (protein inhibitor of activated STAT 1)
- SMAD2 (SMAD family member 2)
- SMAD3 (SMAD family member 3)
- SMAD4 (SMAD family member 4)
- SMAD7 (SMAD family member 7)
- SOCS1 (suppressor of cytokine signaling 1)
- STAT1 (signal transducer and activator of transcription 1)
- TGFBR1 (transforming growth factor beta receptor 1)
- TGFBR2 (transforming growth factor beta receptor 2)
